bim
Homo sapiens, Harmonizome dataset GeneRIF Biological Term Annotations

Set type: biological term
Association: gene-biological term associations from literature-supported statements describing functions of genes
Measurement: association by literature curation

Genes (116):
ABCB1 ABL1 AKT1 APP BACH2 BAD BAG1 BAK1 BAX BBC3 BCL2 BCL2A1 BCL2L1 BCL2L10 BCL2L11 BECN1 BHLHE41 BID BIK BIRC5 BMF BMI1 BRAF BSG CASP3
CASP9 CCNB1 CDK1 CSF2RB DFFA DICER1 E2F1 EGFR ENDOG ERBB2 ERRFI1 ESR1 EZH2 FAS FLCN FOXO3 FOXO4 GADD45A GRB10 GSK3A GSK3B GZMB H2AX IER3 IFN1@
IFNG IGF1 IL7R ITGA5 JAK2 KIT KITLG KRAS LIMS1 MAP2K1 MAP2K2 MAP3K5 MAP4K3 MAPK1 MAPK3 MAPK8 MCL1 MECP2 MIF MIR17 MIR17HG MIR181A2 MIR192 MIR25 MIR301A
MIR32 MIR494 MIR92A1 MITF MN1 MSLN MTOR MYC NOTCH3 NR3C1 NRAS PIK3CA PMAIP1 PTEN PTGS2 PTK2 PTPN2 RAF1 RASGRP1 RUNX1 RUNX3 S1PR1 SIAH1 SIN3A SMAD4
SMAD7 SRC SRSF6 STAT1 STAT3 STK4 SULF1 TARDBP TGFB1 TNF TNFSF10 TNFSF13B TP53 TP73 VDAC1 YWHAE
